Organism: Mus musculus
Source: Gene Ontology annotations
Aspect: biological process
Evidence codes: ISO sequence orthology; ISS sequence or structural similarity

Genes annotated directly (1):
- Kat2a (K(lysine) acetyltransferase 2A): involved in, ISS; ISO

GO term: peptidyl-lysine glutarylation
The glutarylation of a lysine residue in a protein.
Identifier: GO:0106227
Parent terms: is a protein acylation
